# increased histone H3-K14 acetylation at centromere outer repeat during vegetative growth

Organism: Schizosaccharomyces pombe
Source: PomBase single-locus phenotype annotations

A cellular process phenotype observed in the vegetative growth phase of the life cycle in which acetylation of lysine at position 14 of histone H3 in centromere outer repeat regions occurs to a greater extent than normal.

Genes whose perturbation gives this phenotype (10):
- swi6 (heterochromatin (HP1) family chromodomain protein Swi6): swi6delta (deletion, Chromatin immunoprecipitation experiment) PMID:19111658
- clr3 (class 2 histone deacetylase Clr3): clr3delta (deletion, reporter gene assay) PMID:17289569; clr3delta (deletion, Chromatin immunoprecipitation experiment) PMID:19111658; clr3delta (deletion, Chromatin immunoprecipitation experiment) PMID:23851719; 1 more
- clr4 (histone lysine H3-K9 methyltransferase (Suv39) Clr4): clr4-F449Y (amino_acid_mutation, Not assayed or wild type, Chromatin immunoprecipitation experiment) PMID:28682306; clr4-set (amino_acid_mutation, Not assayed or wild type, Chromatin immunoprecipitation experiment) PMID:30652128; clr4delta (deletion, Chromatin immunoprecipitation experiment) PMID:23851719; 2 more
- spt6 (transcription elongation factor Spt6): spt6-K20 (partial_amino_acid_deletion, Not assayed or wild type, Chromatin immunoprecipitation experiment) PMID:23851719
- mit1 (SHREC complex ATP-dependent chromatin remodeller Mit1): mit1delta (deletion, Chromatin immunoprecipitation experiment) PMID:17289569; mit1delta (deletion, Chromatin immunoprecipitation experiment) PMID:19111658
- sir2 (histone deacetylase, Sirtuin family, NAD-dependent Sir2): sir2delta (deletion, Chromatin immunoprecipitation experiment) PMID:30573453
- clr2 (SHREC complex subunit Clr2): clr2delta (deletion, Chromatin immunoprecipitation experiment) PMID:17289569; clr2delta (deletion, Chromatin immunoprecipitation experiment) PMID:19111658
- chp2 (heterochromatin (HP1) family chromodomain protein Chp2): chp2delta (deletion, Chromatin immunoprecipitation experiment) PMID:19111658
- clr1 (SHREC complex intermodule linker subunit Clr1): clr1delta (deletion, reporter gene assay) PMID:17289569; clr1delta (deletion, Chromatin immunoprecipitation experiment) PMID:19111658
- epe1 (Jmjc domain-containing protein Epe1): epe1+ (wild_type, Overexpression, Chromatin immunoprecipitation experiment) PMID:30573453

Identifier: FYPO:0000966
Synonyms: increased histone H3-K14 acetylation at centromere otr during vegetative growth; increased histone H3-K14 acetylation at centromeric outer repeat region during vegetative growth; increased histone H3K14 acetylation at centromere outer repeat during vegetative growth
Parent terms: is a abnormal histone H3-K14 acetylation at centromere outer repeat during vegetative growth; is a increased histone H3-K14 acetylation during vegetative growth
